Disease: Digestive System Neoplasms
Species: Homo sapiens
Database: Rat Genome Database disease ontology annotations
Description: Tumors or cancer of the DIGESTIVE SYSTEM.
Identifier: DOID:9004351
Synonyms: Digestive System Neoplasm
Parent terms: is a gastrointestinal system disease; is a Neoplasms by Site
Child terms with annotated genes: Peritoneal Neoplasms (19); Pancreatic Neoplasms (2344); Gastrointestinal Neoplasms (12179)
Further genes annotated only to more specific terms: 12478
Evidence codes: EXP inferred from experiment; IAGP association of genotype and phenotype; IDA direct assay; IEP expression pattern

Genes annotated directly (8):
- TYMS (thymidylate synthetase): EXP from CTD PMID:18281538
- SLCO1B3 (solute carrier organic anion transporter family member 1B3): severity, IEP PMID:25611302
- CYP1A1 (cytochrome P450 family 1 subfamily A member 1): IAGP PMID:19168589
- APC (APC regulator of Wnt signaling pathway): IAGP PMID:9369932
- RUNX3 (RUNX family transcription factor 3): IDA PMID:15471559
- MSH6 (mutS homolog 6): IAGP PMID:9401011
- GHSR (growth hormone secretagogue receptor): EXP from CTD PMID:18064392
- MSH3 (mutS homolog 3): IAGP PMID:9401011
